# PMC8741808-41598 2021 4302 MOESM2 ESM.xlsx-ST18 Incr In All Tissues-Gene Id ST18

Organism: Homo sapiens
Source: Enrichr library Rummagene transcription factors
Set type: gene sets mined from supplementary tables of open-access papers
Resource: https://rummagene.com/

Genes (38):
IFI44L, XAF1, ZNFX1, HERC6, PARP14, STAT1, LAMP3, IFI44, USP41P, IFIT3, PNPT1, ADAR, IFIT2, EIF2AK2, TRIM25, HELZ2, MX1, N4BP1, MX2, OASL, CMPK2, DDX60, USP18, IFIT1, LGALS3BP,
IFIT1B, ISG15, PARP12, PHF11, RSAD2, LYSMD2, DTX3L, IFIH1, OAS3, PARP9, PATL1, EPSTI1, OAS2

Study: PMC8741808
